Organism: Homo sapiens
Source: Enrichr library Virus-Host PPI P-HIPSTer 2020
Set type: human proteins that interact, or are predicted to interact, with a virus or viral protein
Resource: http://phipster.org/

Genes (34):
ARHGEF4, PSMD4, PSMC1, RAD23B, FIGNL1, AFG2B, YWHAQ, YWHAH, UBD, VCP, PAICS, KATNAL2, STAT1, TERF2, YWHAZ, SFN, SRC, YME1L1, TAP2, TK1, ATM, FN1, PSMC4, PSMC3, STAT3,
PSMC2, PSMC6, TERF1, YWHAB, YWHAE, YWHAG, CFTR, BRCA1, GRB2

Gene set: Human rhinovirus B35 2C
